GO term: oxidoreductase activity, acting on the aldehyde or oxo group of donors, disulfide as acceptor
Species: Canis lupus familiaris
Database: Gene Ontology annotations
Description: Catalysis of an oxidation-reduction (redox) reaction in which an aldehyde or ketone (oxo) group acts as a hydrogen or electron donor and reduces a disulfide.
Identifier: GO:0016624
Synonyms: oxidoreductase activity, acting on the aldehyde or oxo group of donors, disulphide as acceptor
Parent terms: is a oxidoreductase activity, acting on the aldehyde or oxo group of donors
Child terms with annotated genes: branched-chain 2-oxo acid dehydrogenase activity (1); oxoglutarate dehydrogenase (succinyl-transferring) activity (6); pyruvate dehydrogenase (acetyl-transferring) activity (2); 2-oxoadipate dehydrogenase activity (1)
Aspect: molecular function
Evidence codes: IEA electronic annotation

Genes annotated directly: enables, IEA (5):
BCKDHA, DHTKD1, OGDH, OGDHL, PDHA1

Further genes annotated to more specific terms (5):
- LOC119879505 (pyruvate dehydrogenase E1 component subunit beta, mitochondrial-like)
- A0A8I3MWG4
- KGD4 (alpha-ketoglutarate dehydrogenase subunit 4)
- A0A8I3NNB8
- A0A8I3N7T9
